# CATHINONE

Organism: Homo sapiens
Source: Probes & Drugs

Targets (14):
- HTR6 (5-hydroxytryptamine receptor 6): biochemical pActivity 5.52
- HTR5BP (5-hydroxytryptamine receptor 5B, pseudogene): biochemical pActivity 5.52
- HTR1B (5-hydroxytryptamine receptor 1B): biochemical pActivity 5.52
- HTR2C (5-hydroxytryptamine receptor 2C): biochemical pActivity 5.52
- HTR2A (5-hydroxytryptamine receptor 2A): biochemical pActivity 5.52
- HTR7 (5-hydroxytryptamine receptor 7): biochemical pActivity 5.52
- HTR1A (5-hydroxytryptamine receptor 1A): biochemical pActivity 5.52
- HTR5A (5-hydroxytryptamine receptor 5A): biochemical pActivity 5.52
- HTR4 (5-hydroxytryptamine receptor 4): biochemical pActivity 5.52
- HTR3B (5-hydroxytryptamine receptor 3B): biochemical pActivity 5.52
- HTR1F (5-hydroxytryptamine receptor 1F): biochemical pActivity 5.52
- HTR2B (5-hydroxytryptamine receptor 2B): biochemical pActivity 5.52
- HTR3A (5-hydroxytryptamine receptor 3A): biochemical pActivity 5.52
- HTR1D (5-hydroxytryptamine receptor 1D): biochemical pActivity 5.52
